Organism: Homo sapiens
Source: Enrichr library Rummagene kinases
Set type: gene sets mined from supplementary tables of open-access papers
Resource: https://rummagene.com/

Genes (29):
CD79A, CCND2, CDK8, CTCF, CREBBP, CARD11, CHEK2, CBFB, CIC, CDC73, CRLF2, CCND3, CCNE1, CCND1, CDKN2B, CDKN2A, CSF1R, CBL, CD79B, CDKN2C, CHEK1, CDK4, CDK6, CDKN1B, CRKL,
CDK12, CTNNA1, CDH1, CEBPA

Gene set: PMC5593157-supp Mcs.A000778 Supplemental Table1.xlsx-236 Genes Coding exons-BTK BTK
Study: PMC5593157
